Interferon-gamma (IFNG)
Therapeutic Target Database, successful target

Gene: IFNG
Synonyms: Interferon gamma; Immune interferon; IFN-gamma
Class: Cytokine: interferon
Function: Produced by lymphocytes activated by specific antigens or mitogens. IFN-gamma, in addition to having antiviral activity, has important immunoregulatory functions. It is a potent activator of macrophages, it has antiproliferative effects on transformed cells and it can potentiate the antiviral and antitumor effects of the type I interferons.

Drugs by highest clinical status
Approved: Emapalumab (modulator)
Phase 3: Fumaric acid (binder)
Phase 1/2: VIR-201 (modulator)
Phase 1: AMG 811 (modulator); CIGB-128 (modulator)
Discontinued in Phase 2: TAK-603 (modulator); Fontolizumab; TG-1042 (modulator); CRx-191 (inhibitor)
Preclinical: VPM-4-001
